# GSX2 (GS homeobox 2)

Organism: Homo sapiens
Source: ChEA3 tissue library, fibroblast
Content: genes co-expressed with the factor in samples of this tissue

Co-expressed genes (300):
RP11-330C7.4 AC009517.2 AC096582.9 HNRNPA1P71 RP11-436M15.1 MB OR6A2 RP11-49K24.5 CPB2 RP11-262H14.5 SLC14A1 RP11-829H16.5 PHKA1P1 TSLP RP11-137N23.1 RP11-330M2.3 CFAP46 RP11-91P24.3 TEX22 IGHEP2 KRT17P2 HNRNPA1P68 LUZP2 CTD-2345H1.1 C2CD4D
NCAM2 RP11-363H12.1 MMP23A RP11-114F3.5 GDF10 MTCL3 NKPD1 HIGD1AP3 RP11-606M12.1 RP13-1056D16.2 FGF7P2 CFAP96 CTB-14A14.2 LRRC17 RP13-401N8.3 NIP7P3 AC096949.1 TAFA2 CLCN4 ZNF519P3 RBBP4P5 HID1 ATG4D TM6SF2 RPSAP45
BRINP3 KRT17P7 ZNF274 KRT17P5 TEX15 TTBK1 KRTAP5-2 KCNS2 ADGRB2 CCDC33 CYFIP2 SYT1 OLFM3 KRTAP11-1 FMN1 PFN1P4 RIMBP2 OR2L2 TRAM1L1 OR5K3 AC138645.1 TIMD4 RP13-128O4.3 TAAR1 NBPF21P
MGAT4D CH507-254M2.4 DUSP26 NXF4 MYBPHL C18orf63 MEST AC079807.3 CETN1 CH17-128G5.1 CCER1 RP11-216M21.9 SPATA31E3P TEX47 IL9RP2 KRTAP10-3 RP11-49K24.9 FAM90A17 FGFR3P5 PRAMEF25 IGLV3-32 CTD-3051L14.14 RP11-228O6.2 KRT128P NOBOX
SRIP1 RP5-937E21.1 TIFAB ELOBP3 OR4B1 KIF5C TRIM51HP RP11-424I3.1 OR10Z1 TRIM51BP CPNE6 USP17L22 ZNF877P FAM90A15 RP11-618M23.1 CYP4F29P RAB3A MRGPRG SPATA31A1 RP11-497J7.4 RP11-375N15.1 OR13Z3P SOCS2P2 FAM8A2P OR51T1
SERPINA7 CST13P TRBV7-5 OR4A16 OR9K2 DUSP8 MROH5 RP11-310K10.1 RP11-111A24.2 SPTBN4 IFNL4 OC90 AP000662.9 NTF6A OR7A5 OR5J2 PTF1A NCAM1 MROH4P SLC25A1P4 DLX1 SIGLECL1 HMGB3P18 BDKRB1 NATP
KRTAP9-4 RP11-115P21.1 RHBDL1 SNHG28 VN1R32P BPIFB2 RP13-213K19.1 BX004987.1 RP11-122C5.2 AC005758.1 OR10J9P OR10D5P TEKT1 SRMP1 C10orf71 GALNT18 ATP6V0E2 LRRC53 NLRP6 GRM5 KRTAP21-1 MS4A1 GLRX RCBTB2P1 TCP10L2
AC068042.1 FBXO21 RP1-172B20.6 STX19 DNAJC19P9 UGT2B10 CR392000.1 AC012078.2 TBC1D3P1 OR4N3P CACNA1I AC004899.3 TRPC5OS DCDC2C PRPS1P1 ATRNL1 SCX CRY2 RARB KIDINS220 ELOCP18 SLC8A3 OR3A3 ADGRF5P1 HCG22
VCX3A SCAMP5 DUTP1 TSNAXIP1 MAP3K10 DAO RP11-361A21.3 DLX2 ADGRB3 RP11-206P5.1 RP11-536C10.10 SNAP25 RP11-379K17.2 ZFP3 ZBED1P1 FAM149B1P1 URAHP NTF6G CAVIN2 RP11-618P13.1 OR1E2 RP11-1082I11.2 PCDHB10 BCL2L1 PCSK1N
GUSBP8 CRYGB NRSN1 LRP1B RP11-96A1.4 FEM1AP3 KRTAP5-1 RP11-740N7.4 DTX3 TBC1D28 CRYZP1 SNAP91 GPRIN3 DCLK1 SPATA31E2P BRINP1 APBB1 RP11-876N24.1 GULOP POM121L2 GARIN5B ZNF776 ST3GAL5 MYT1L SLC7A14
SLC22A17 SLC17A6 TRIM42 PCDH15 CBLL2 FOXK1 RP11-925D8.3 CH17-38B12.4 IGFBP2 GPR88 PNOC RRAGD RAD54L2 GPR149 ROGDI SLC23A2 HNRNPCP1 OR5B2 USP17L6P XXBAC-BPGBPG24O18.1 ROCK1P1 RALYL CYP4F23P SLC4A10 ZNF543
MIA CNTN1 AREL1 CHRNA2 ADAM7 TMOD2 RBM22P1 MS4A4E RADX UBE2V2P3 TFAMP1 THSD7A KASH5 AC009541.1 KCNA6 ACKR5 CHIAP2 CT476828.21 CT476828.5 AC116050.1 AP004289.1 ABCD2 LRRC34P2 TREML4 ADAM23
